# KLF2 (KLF transcription factor 2)

Organism: Homo sapiens
Source: TFLink, small- and large-scale evidence

Targets (13):
SELL, CDKN1A, CCR5, THBD, NANOS3, CXCR4, VAV1, PPARG, IL2, CCR7, FABP5, WEE1, NOS3
